Term: ICD10:M10
Species: Homo sapiens
Database: DISEASES (Jensen lab), knowledge channel; confidence from 1 to 5

Genes annotated directly (6):
- ABCG2 (ATP binding cassette subfamily G member 2 (JR blood group)): confidence 5, MedlinePlus
- HPRT1 (hypoxanthine phosphoribosyltransferase 1): confidence 4, UniProtKB-KW
- PRPS1 (phosphoribosyl pyrophosphate synthetase 1): confidence 4, UniProtKB-KW
- SAA1 (serum amyloid A1): confidence 4, AmyCo
- SAA2 (serum amyloid A2): confidence 4, AmyCo
- SLC2A9 (solute carrier family 2 member 9): confidence 5, MedlinePlus
